# SAGA complex (GO:0000124)

Organism: Homo sapiens
Source: miEAA, GO Annotations indirect mature

microRNAs (456):
hsa-miR-873-3p hsa-miR-767-5p hsa-miR-361-5p hsa-miR-519d-5p hsa-miR-6516-5p hsa-miR-3130-5p hsa-miR-7109-5p hsa-miR-4643 hsa-miR-605-3p hsa-miR-766-3p hsa-miR-4455 hsa-miR-19b-3p hsa-miR-651-3p hsa-miR-302d-3p hsa-miR-1827 hsa-miR-1-3p hsa-miR-421 hsa-miR-6817-5p hsa-miR-4784 hsa-miR-548ac hsa-miR-4731-5p hsa-miR-548aa hsa-miR-183-5p hsa-miR-7110-3p hsa-miR-4482-5p
hsa-miR-483-3p hsa-miR-3150b-3p hsa-miR-7155-3p hsa-miR-548bb-3p hsa-miR-6760-5p hsa-miR-342-3p hsa-miR-4524b-3p hsa-miR-450a-1-3p hsa-miR-6825-5p hsa-miR-30c-2-3p hsa-miR-507 hsa-miR-524-5p hsa-miR-488-3p hsa-miR-650 hsa-miR-326 hsa-let-7d-5p hsa-miR-2355-5p hsa-miR-4659a-3p hsa-let-7a-5p hsa-miR-4789-5p hsa-miR-452-3p hsa-miR-18a-5p hsa-miR-128-3p hsa-miR-5088-3p hsa-let-7i-5p
hsa-miR-5695 hsa-miR-548d-3p hsa-miR-619-5p hsa-miR-4763-3p hsa-miR-130b-5p hsa-miR-548s hsa-miR-1912-3p hsa-miR-4287 hsa-miR-30c-1-3p hsa-miR-6722-3p hsa-miR-346 hsa-miR-6887-5p hsa-miR-5194 hsa-miR-548av-5p hsa-miR-4441 hsa-miR-520e-3p hsa-miR-520b-3p hsa-miR-335-5p hsa-miR-4297 hsa-miR-3145-3p hsa-miR-520a-3p hsa-miR-335-3p hsa-miR-520d-3p hsa-miR-608 hsa-miR-1468-3p
hsa-miR-23a-3p hsa-miR-515-5p hsa-miR-487a-3p hsa-miR-194-3p hsa-miR-3680-5p hsa-miR-423-5p hsa-miR-2392 hsa-miR-224-5p hsa-miR-6885-5p hsa-miR-548t-3p hsa-miR-200c-3p hsa-miR-526b-3p hsa-miR-1343-3p hsa-miR-3136-3p hsa-miR-5582-5p hsa-miR-4325 hsa-miR-4727-5p hsa-miR-940 hsa-miR-32-5p hsa-miR-4735-3p hsa-let-7g-5p hsa-miR-26b-5p hsa-miR-4261 hsa-miR-3192-5p hsa-miR-181b-5p
hsa-miR-8485 hsa-miR-4728-5p hsa-miR-154-3p hsa-miR-6734-5p hsa-miR-6795-5p hsa-miR-4476 hsa-miR-4635 hsa-miR-92b-3p hsa-miR-497-3p hsa-miR-4292 hsa-miR-4764-5p hsa-miR-376a-5p hsa-miR-411-5p hsa-miR-7977 hsa-miR-1229-3p hsa-miR-3689b-3p hsa-miR-6739-5p hsa-miR-6077 hsa-miR-7160-5p hsa-miR-100-5p hsa-miR-6721-5p hsa-miR-5685 hsa-miR-4789-3p hsa-miR-3127-3p hsa-miR-520g-3p
hsa-miR-6756-5p hsa-miR-361-3p hsa-miR-4756-5p hsa-let-7f-2-3p hsa-miR-3179 hsa-miR-892c-3p hsa-miR-548ap-3p hsa-miR-34c-5p hsa-miR-8054 hsa-miR-6764-3p hsa-miR-4257 hsa-miR-3922-3p hsa-miR-323a-5p hsa-miR-4684-5p hsa-miR-4753-3p hsa-miR-4262 hsa-miR-7515 hsa-miR-330-3p hsa-miR-98-5p hsa-miR-6835-3p hsa-miR-6876-5p hsa-miR-4447 hsa-miR-193b-3p hsa-miR-4704-3p hsa-miR-514a-3p
hsa-miR-4665-5p hsa-miR-6785-5p hsa-miR-8085 hsa-miR-6866-3p hsa-miR-548x-5p hsa-miR-570-3p hsa-miR-324-3p hsa-miR-7106-5p hsa-miR-3190-5p hsa-miR-3153 hsa-miR-548n hsa-miR-218-5p hsa-miR-6749-3p hsa-miR-5089-5p hsa-miR-137-3p hsa-miR-587 hsa-miR-548aj-5p hsa-miR-4524a-3p hsa-miR-3667-3p hsa-miR-302b-3p hsa-miR-4691-5p hsa-miR-6845-3p hsa-miR-4458 hsa-miR-6756-3p hsa-miR-106b-5p
hsa-miR-4725-3p hsa-miR-6817-3p hsa-miR-512-3p hsa-miR-3978 hsa-miR-16-5p hsa-miR-93-5p hsa-miR-3689c hsa-miR-520d-5p hsa-miR-2467-3p hsa-miR-6808-5p hsa-miR-372-3p hsa-miR-31-3p hsa-miR-6730-5p hsa-miR-181d-5p hsa-miR-511-5p hsa-miR-8061 hsa-miR-302a-3p hsa-miR-877-3p hsa-miR-367-3p hsa-miR-3124-3p hsa-miR-4785 hsa-miR-548au-3p hsa-miR-127-5p hsa-miR-3157-5p hsa-miR-4711-3p
hsa-miR-502-5p hsa-miR-625-5p hsa-miR-3913-5p hsa-miR-548aw hsa-miR-139-3p hsa-miR-514b-3p hsa-miR-6798-5p hsa-miR-1295b-5p hsa-miR-25-3p hsa-miR-887-5p hsa-miR-520c-3p hsa-miR-149-3p hsa-miR-5589-5p hsa-miR-942-5p hsa-miR-6873-3p hsa-miR-548k hsa-miR-30b-3p hsa-miR-6799-5p hsa-miR-548an hsa-miR-6511a-5p hsa-miR-204-5p hsa-miR-412-3p hsa-miR-503-3p hsa-let-7f-5p hsa-miR-3926
hsa-miR-6513-5p hsa-miR-6865-5p hsa-miR-548g-5p hsa-miR-511-3p hsa-miR-3650 hsa-miR-519e-5p hsa-miR-637 hsa-miR-6738-5p hsa-miR-124-3p hsa-miR-6766-5p hsa-miR-6883-5p hsa-miR-541-3p hsa-miR-153-5p hsa-miR-3671 hsa-miR-520h hsa-miR-6815-5p hsa-miR-320a-3p hsa-miR-539-5p hsa-miR-6783-5p hsa-miR-302e hsa-miR-500a-3p hsa-miR-5584-5p hsa-miR-1307-3p hsa-miR-3174 hsa-miR-195-5p
hsa-miR-6783-3p hsa-miR-541-5p hsa-miR-181a-5p hsa-miR-31-5p hsa-miR-4651 hsa-miR-211-3p hsa-miR-6889-3p hsa-miR-331-3p hsa-miR-548h-3p hsa-miR-455-3p hsa-miR-125b-2-3p hsa-miR-3689a-3p hsa-miR-4726-3p hsa-miR-211-5p hsa-miR-548f-5p hsa-miR-4422 hsa-miR-302f hsa-miR-4436a hsa-miR-1182 hsa-miR-4739 hsa-miR-328-5p hsa-miR-6878-5p hsa-miR-142-3p hsa-miR-365a-3p hsa-miR-215-5p
hsa-miR-6832-3p hsa-miR-197-3p hsa-miR-4271 hsa-miR-373-3p hsa-miR-4495 hsa-miR-4716-5p hsa-miR-6893-5p hsa-miR-6875-3p hsa-miR-4252 hsa-miR-6824-3p hsa-miR-17-5p hsa-miR-330-5p hsa-miR-6754-3p hsa-miR-4516 hsa-miR-345-5p hsa-miR-15a-5p hsa-miR-6754-5p hsa-miR-1276 hsa-miR-518c-5p hsa-miR-4723-5p hsa-miR-6782-5p hsa-miR-155-5p hsa-miR-593-3p hsa-miR-557 hsa-miR-4760-5p
hsa-miR-6506-5p hsa-miR-1265 hsa-miR-423-3p hsa-miR-939-3p hsa-miR-9-5p hsa-miR-1185-1-3p hsa-miR-3176 hsa-miR-1301-3p hsa-miR-6779-5p hsa-miR-1909-3p hsa-miR-4645-3p hsa-miR-4537 hsa-miR-654-5p hsa-miR-6867-5p hsa-miR-19a-3p hsa-miR-448 hsa-miR-302c-3p hsa-miR-30a-5p hsa-miR-6733-5p hsa-miR-1914-3p hsa-miR-519d-3p hsa-miR-5093 hsa-miR-4685-3p hsa-miR-6794-5p hsa-miR-4475
hsa-miR-3612 hsa-miR-5010-5p hsa-miR-664b-3p hsa-miR-6791-5p hsa-miR-140-3p hsa-miR-5698 hsa-miR-34b-3p hsa-let-7b-5p hsa-miR-4676-3p hsa-miR-7111-5p hsa-miR-3202 hsa-miR-505-3p hsa-miR-377-5p hsa-miR-10a-5p hsa-miR-4270 hsa-miR-6779-3p hsa-miR-3614-3p hsa-miR-6515-3p hsa-miR-3191-5p hsa-miR-4433b-3p hsa-miR-6792-3p hsa-miR-6769b-5p hsa-miR-4768-5p hsa-miR-760 hsa-miR-30a-3p
hsa-miR-4274 hsa-miR-18b-5p hsa-miR-765 hsa-miR-6753-5p hsa-miR-485-5p hsa-miR-186-5p hsa-miR-615-3p hsa-miR-1915-3p hsa-miR-4659b-3p hsa-miR-3171 hsa-let-7e-5p hsa-miR-15b-5p hsa-miR-6780b-5p hsa-miR-548q hsa-miR-579-3p hsa-miR-1227-3p hsa-miR-1321 hsa-miR-876-3p hsa-miR-491-5p hsa-miR-5703 hsa-miR-1275 hsa-miR-642b-3p hsa-miR-486-3p hsa-miR-6769a-5p hsa-miR-885-5p
hsa-miR-6832-5p hsa-miR-6852-5p hsa-miR-221-3p hsa-miR-6870-5p hsa-miR-3184-5p hsa-miR-548z hsa-let-7c-5p hsa-miR-6124 hsa-miR-3122 hsa-miR-125a-5p hsa-miR-6788-5p hsa-miR-6780a-5p hsa-miR-452-5p hsa-miR-4500 hsa-miR-6764-5p hsa-miR-29c-5p hsa-miR-363-3p hsa-miR-5196-5p hsa-miR-7703 hsa-miR-4716-3p hsa-miR-1910-3p hsa-miR-1273h-5p hsa-miR-4525 hsa-miR-23b-3p hsa-miR-1236-5p
hsa-miR-4284 hsa-miR-7845-5p hsa-miR-1207-5p hsa-miR-186-3p hsa-miR-503-5p hsa-miR-4769-3p hsa-miR-642a-3p hsa-miR-1279 hsa-miR-5000-3p hsa-miR-6833-3p hsa-miR-6731-5p hsa-miR-607 hsa-miR-6716-5p hsa-miR-4632-3p hsa-miR-1911-3p hsa-miR-5681a hsa-miR-943 hsa-miR-202-3p hsa-miR-4743-5p hsa-miR-6742-3p hsa-miR-1267 hsa-miR-6086 hsa-miR-6499-3p hsa-miR-6830-3p hsa-miR-1236-3p
hsa-miR-92a-3p hsa-miR-548at-5p hsa-miR-4690-3p hsa-miR-4652-5p hsa-miR-20b-5p hsa-miR-6503-3p hsa-miR-449b-5p hsa-miR-34a-5p hsa-miR-3154 hsa-miR-4668-5p hsa-miR-181c-5p hsa-miR-4472 hsa-miR-5696 hsa-miR-192-5p hsa-miR-8069 hsa-miR-5693 hsa-miR-188-5p hsa-miR-106a-5p hsa-miR-222-3p hsa-miR-3160-3p hsa-miR-20a-5p hsa-miR-4786-5p hsa-miR-185-5p hsa-miR-4738-5p hsa-miR-4747-5p
hsa-miR-4434 hsa-miR-5581-5p hsa-miR-484 hsa-miR-561-3p hsa-miR-449a hsa-miR-1185-2-3p
